# tumor necrosis factor binding

Organism: Bos taurus
Source: Gene Ontology annotations
Aspect: molecular function
Evidence codes: IBA biological aspect of ancestor; IEA electronic annotation

Binding to tumor necrosis factor, a proinflammatory cytokine produced by monocytes and macrophages.

Genes annotated directly (1):
- TNFRSF1A (TNF receptor superfamily member 1A): enables, IEA; IBA

Genes annotated directly: enables, IEA (4):
ADAM17, MMP8, TMC8, TRAF2

Identifier: GO:0043120
Parent terms: is a cytokine binding
